Organism: Homo sapiens
Source: Alliance of Genome Resources disease annotations
Evidence codes: IAGP association of genotype and phenotype

Associated genes (1):
- LBR (lamin B receptor): implicated, IAGP PMID:21327084; IAGP

Disease: Greenberg dysplasia
An inherited metabolic disorder characterized by a defect in cholesterol biosynthesis resulting in fetal hydrops, severe shortening of all long bones with a moth-eaten radiographic appearance, platyspondyly, disorganization of chondroosseous calcification, and ectopic ossification centers that has material basis in homozygous or compound heterozygous mutation in LBR on chromosome 1q42.12.
Identifier: DOID:0111588
Synonyms: autosomal recessive lethal chondrodystrophy with congenital hydrops; GRBGD; Greenberg Skeletal Dysplasia; HEM Dysplasia; HEM skeletal dysplasia; hydropic chondrodystrophy and prenatally lethal type
Parent terms: is a autosomal recessive disease; is a calcinosis; is a osteochondrodysplasia; is a inherited metabolic disorder; is a Hydrops Fetalis
